Organism: Homo sapiens
Source: miEAA, GO Annotations indirect mature

microRNAs (13):
hsa-let-7e-5p, hsa-miR-154-5p, hsa-miR-193a-5p, hsa-miR-335-5p, hsa-miR-412-3p, hsa-miR-4639-3p, hsa-miR-4714-5p, hsa-miR-484, hsa-miR-615-5p, hsa-miR-6754-3p, hsa-miR-6794-3p, hsa-miR-6837-3p, hsa-miR-93-5p

microRNA set: ARF protein signal transduction (GO:0032011)
